IPCEF1 (Homo sapiens): relations recorded in curated interaction databases

IPCEF1 interacts with CCDC92 (BioGRID) [PMID 33961781]; CEP70 (IntAct/BioGRID) [PMID 32296183]; CYTH1 (IntAct/BioGRID) [PMID 12920129, 28514442, 32296183, 33961781]; CYTH2 (IntAct/BioGRID/HPRD) [PMID 12920129, 28514442, 32296183, 33961781]; CYTH3 (IntAct/BioGRID) [PMID 12920129, 28514442, 32296183, 33961781]; CYTH4 (IntAct/BioGRID) [PMID 12920129, 32296183, 33961781]; DOCK1 (BioGRID) [PMID 20016009]; TRIM11 (IntAct/BioGRID) [PMID 28514442, 33961781]; USP7 (IntAct/BioGRID) [PMID 35044719]; WDR86 (IntAct/BioGRID) [PMID 28514442, 33961781].